Organism: Homo sapiens
Source: Harmonizome dataset DisGeNET Gene-Disease Associations
Set type: disease
Association: gene-disease associations curated from genetic association studies
Measurement: genetic association by data aggregation from genome-wide association and other genetic association studies

Genes (13):
BHLHA9, BMPR1B, CHRNG, FGF9, FGFR2, GDF5, HOXD13, MYH3, MYH8, NOG, PTDSS1, ROR2, SLC26A2

Gene list: Symphalangism Affecting The Phalanges Of The Hand
Fusion of two or more phalangeal bones of the hand. (Human Phenotype Ontology, HP_0009773)
Link: https://www.disgenet.org/browser/0/1/0/C4021390
